Organism: Homo sapiens
Source: Probes & Drugs

Targets (14):
- ADRA1A (adrenoceptor alpha 1A): biochemical pActivity 5.12
- ADRA1B (adrenoceptor alpha 1B): biochemical pActivity 5.12
- ADRA1D (adrenoceptor alpha 1D): biochemical pActivity 5.12
- ADRA2A (adrenoceptor alpha 2A): biochemical pActivity 5.12
- ADRA2B (adrenoceptor alpha 2B): biochemical pActivity 5.12
- ADRA2C (adrenoceptor alpha 2C): biochemical pActivity 5.12
- ADRB1 (adrenoceptor beta 1): biochemical pActivity 5.4
- ADRB2 (adrenoceptor beta 2): biochemical pActivity 5.4
- ADRB3 (adrenoceptor beta 3): biochemical pActivity 5.4
- DRD1 (dopamine receptor D1): biochemical pActivity 5.42
- DRD2 (dopamine receptor D2): biochemical pActivity 5.42
- DRD3 (dopamine receptor D3): biochemical pActivity 5.42
- DRD4 (dopamine receptor D4): biochemical pActivity 5.42
- DRD5 (dopamine receptor D5): biochemical pActivity 5.42

Compound: N-Benzoyl-norreticuline
